KANSL1L (Homo sapiens): relations recorded in curated interaction databases

KANSL1L interacts with EXOC1 (IntAct) [PMID 31413325]; OPTN (IntAct/BioGRID) [PMID 23414517]; PHF20L1 (BioGRID) [PMID 33961781].